Organism: Gallus gallus
Source: miEAA, miRTarBase mature

microRNAs (1):
gga-miR-146b-3p

microRNA set: GHR
